Organism: Homo sapiens
Source: Harmonizome dataset GeneRIF Biological Term Annotations
Set type: biological term
Association: gene-biological term associations from literature-supported statements describing functions of genes
Measurement: association by literature curation

Genes (33):
- IGF1 (insulin like growth factor 1)
- PLAT (plasminogen activator, tissue type)
- KLK3 (kallikrein related peptidase 3)
- PTGS2 (prostaglandin-endoperoxide synthase 2)
- GHRL (ghrelin and obestatin prepropeptide)
- TP53 (tumor protein p53)
- PRKAA1 (protein kinase AMP-activated catalytic subunit alpha 1)
- MAPK14 (mitogen-activated protein kinase 14)
- VEGFA (vascular endothelial growth factor A)
- ACTA2 (actin alpha 2, smooth muscle)
- HMOX1 (heme oxygenase 1)
- TGFB1 (transforming growth factor beta 1)
- APOE (apolipoprotein E)
- BRAF (B-Raf proto-oncogene, serine/threonine kinase)
- PAPPA (pappalysin 1)
- MKI67 (marker of proliferation Ki-67)
- KRAS (KRas proto-oncogene, GTPase)
- HSPB1 (heat shock protein family B (small) member 1)
- BAK1 (BCL2 antagonist/killer 1)
- TNNI3 (troponin I3, cardiac type)
- CYBA (cytochrome b-245 alpha chain)
- WNT16 (Wnt family member 16)
- VDR (vitamin D receptor)
- GDF15 (growth differentiation factor 15)
- CXCL10 (C-X-C motif chemokine ligand 10)
- CASR (calcium sensing receptor)
- MC4R (melanocortin 4 receptor)
- IL6 (interleukin 6)
- PTX3 (pentraxin 3)
- FN1 (fibronectin 1)
- COL1A1 (collagen type I alpha 1 chain)
- BCL2L11 (BCL2 like 11)
- VCAM1 (vascular cell adhesion molecule 1)

Set: ultrasound
